Organism: Mus musculus (genes given as human orthologs)
Source: Harmonizome dataset MPO Gene-Phenotype Associations
Set type: phenotype
Association: gene-phenotype associations from phenotyping studies of knockout mice
Measurement: association by various assays depending on phenotype

Genes (763):
A2M ABCA1 ABCA5 ABCB11 ABCB4 ABCC2 ABCG1 ABCG5 ABHD5 ABL1 ACADL ACADM ACADS ACADVL ACAN ACOT11 ACOT13 ACOX1 ACTA1 ACVR2B ACVRL1 ADA ADAR ADCYAP1 ADD2
ADIPOQ ADIPOR1 ADIPOR2 ADK ADM AEBP1 AGA AGPAT2 AGPAT5 AGRP AGT AHR AIP AKT1 AKT2 ALMS1 AMACR ANGPTL3 ANK1 ANKS6 APC APEX1 APOB APOC1 APOF
ARF6 ARG1 ARHGAP1 ARID3A ARID4A ARIH2 ARL3 ARRDC3 ARSG ASAH1 ASIP ASXL1 ATF4 ATF6 ATG5 ATOX1 ATP7A ATP7B ATP8B1 ATR ATXN2 AZIN1 B9D1 BAG1 BAG3
BBS2 BBS4 BCAR1 BCKDK BCO1 BCO2 BCR BCS1L BHLHA15 BHMT BICC1 BIN3 BIRC6 BMP4 BMP5 BPNT1 BRD1 BRD2 BRD4 BSCL2 BSG BUB1 C3 C5AR2 CASP8
CAV1 CAVIN3 CBFB CBL CBS CCAR2 CCBE1 CCDC39 CCKAR CCKBR CCL13 CCN3 CCNG1 CCR1 CCR2 CCR5 CD1D CD36 CDKAL1 CDKN1A CDKN1B CEBPA CES1 CFC1 CFTR
CHD2 CHKA CHST14 CHTOP CHUK CIAPIN1 CIDEC CIROZ CLCA2 CLN3 CLOCK CNOT3 COL1A1 COL3A1 CP CPT1C CRBN CRH CRKL CRTC3 CSF1 CSHL1 CSPG4 CTBS CTH
CTHRC1 CTNNB1 CTSA CTSG CUL3 CXCL12 CXCL14 CXCR2 CYBRD1 CYP11B2 CYP19A1 CYP1A1 CYP2E1 CYP7A1 CYS1 DBI DDIT3 DECR1 DEDD DGAT1 DHCR7 DICER1 DLK1 DNAAF3 DNAH11
DNAH5 DNAJC15 DNM1L DNMT3B DPH1 DRD2 DUSP1 DYRK1A EBF1 EFEMP1 EGFR EGR1 EIF2AK4 EIF3M EIF6 ELOA ELOVL5 ENPP1 ENTPD1 ENTPD5 EPAS1 EPB41 EPHA3 EPM2A EPM2AIP1
EPO EPOR ERCC1 ERCC4 ERCC5 ERN1 ESR2 F5 FABP1 FABP2 FABP3 FABP5 FABP6 FADS2 FAH FAIM FAM20B FAS FASLG FBXL5 FECH FEN1 FES FFAR1 FFAR4
FGA FGF21 FGFR2 FGL1 FKBP1A FLI1 FLNA FLT4 FNIP1 FOXA2 FOXM1 FOXN1 FOXO1 FOXP3 FREM1 FSTL3 FUZ G0S2 G6PC1 GAB1 GATA1 GATA2 GATA6 GATM GBA1
GBE1 GCK GDF1 GHR GIMAP1-GIMAP5 GJB1 GLA GLB1 GLMP GNA11 GNMT GOLM1 GPAM GPBAR1 GPER1 GPI GPR12 GPRC6A GPX7 GRB10 GRB14 GRN GSK3A GSK3B GSTZ1
GTF2IRD1 GUCY1B1 GUCY2C GYS1 GYS2 HABP2 HADHA HADHB HAMP HDAC3 HES1 HEXA HEXB HEY2 HFE HGF HHEX HIF1AN HJV HK1 HLX HMGCL HMOX1 HNF1A HNF4A
HPRT1 HR HRH1 HSD11B1 HSD3B7 HSPG2 HYAL1 HYAL2 ICMT IDUA IFITM1 IFNG IFNGR1 IFT88 IGF1R IGF2 IGF2BP1 IGF2R IGFBP1 IGFBP2 IGFBP3 IKBKB IKBKG IKZF1 IL10
IL1R1 IL22 IL27RA IL5 IL6 IL6ST INHA INS INSR INVS IQGAP2 IREB2 IRF8 ITGB3 ITPRID2 JAK1 JAK2 JARID2 JMJD6 JUN JUND JUP KAT6A KCNQ1OT1 KDM3A
KIFAP3 KISS1 KISS1R KIT KITLG KL KLB KLF1 KLF15 KLF2 KLF3 KLF6 KMT2A KMT2B KRAS KRT18 KRT8 LACTB2 LDHA LDLR LEFTY1 LEFTY2 LEP LEPR LGMN
LGR4 LHX2 LIF LIG1 LIPA LIPE LIPI LMF1 LPIN1 LPL LRP1 LRP6 LSR LTA LTB LTBP1 LTF LYZ MACROH2A1 MAN2B1 MAN2C1 MANBA MAP2K4 MAP3K14 MAPK14
MAPK6 MAPK8IP1 MARK2 MARK3 MARVELD2 MAT1A MBD5 MBTD1 MC4R MDK MDM2 MECOM MECP2 MED1 MEG3 MEGF8 MEIS1 MEN1 MET MFSD2A MFSD8 MGAT3 MGAT4A MGLL MIR122
MIR378A MKS1 MLXIPL MME MMUT MOGAT2 MORF4L1 MPV17 MRAP2 MRTFB MST1 MST1R MSTN MSX1 MTAP MTF1 MTHFD2 MTSS1 MTTP MUC1 MYB MYCN MYH10 NAGLU NCF1
NCKAP1L NCOA3 NCOA5 NCOA6 NCOR1 NCOR2 NDFIP1 NEGR1 NEIL1 NEU1 NF1 NF2 NFE2L1 NFE2L2 NGFR NHLRC1 NLRP3 NMU NOCT NODAL NOS1 NOS2 NOS3 NOTCH1 NOTCH2
NPBWR1 NPC1 NPC1L1 NPC2 NPM1 NPRL3 NPY5R NPY6RP NQO1 NR0B2 NR1D1 NR1H3 NR1H4 NR2C2 NR3C1 NRAS NTRK2 OCA2 OMA1 ONECUT1 ONECUT2 OPA3 OSMR OTC P2RY13
PAFAH2 PANK1 PAPPA2 PASK PBRM1 PBX1 PCCA PCK1 PCTP PDCD1 PDGFB PDX1 PDZK1 PECAM1 PEMT PEX1 PEX11A PEX11B PEX13 PEX2 PEX5 PEX7 PHIP PHYH PIK3R1
PILRA PITPNA PITX2 PITX3 PKD1 PKD2 PKHD1 PKNOX1 PLA2G12B PLA2G15 PLA2G1B PLAU PLAUR PLG PLIN1 PLIN2 PLIN5 PNLIP PNPLA2 PNRC2 POMC POR POU2F1 POU3F2 PPARA
PPARD PPARG PPARGC1A PPARGC1B PPP1R15B PPT1 PPT2 PRDX6 PREP PREX1 PRKAB1 PRKAB2 PRKAG1 PRKAR2B PRKCD PRKCI PRL PRLH PROC PROS1 PROX1 PSAP PTCD2 PTGER4 PTGS2
PTK2 PTN PTPN11 PTPN12 RAD17 RAF1 RAMP2 RAPGEF2 RASGRP1 RASSF2 RB1 RB1CC1 RBL1 RBP1 RC3H1 RCAN2 RDH10 RDH16 RDX REL RELA RELB RETN RFX5 RGN
RHBDD3 RIGI RPGRIP1L RPS6 RRM2B RTN4RL1 RUNX1 RUNX2 RXRA SAFB SAMD4A SC5D SCD SCG5 SCO2 SCP2 SEC61A1 SELENBP1 SELP SENP1 SERPINA12 SERPINC1 SERPINE1 SERTAD2 SESN2
SFN SGMS2 SGSH SHARPIN SHROOM3 SIAH1 SIK3 SIN3B SIRPA SIRT3 SIRT7 SKP2 SLC11A2 SLC13A1 SLC13A5 SLC16A1 SLC19A1 SLC19A3 SLC20A1 SLC22A5 SLC25A13 SLC26A1 SLC27A5 SLC2A4 SLC31A1
SLC37A4 SLC39A2 SLC39A5 SLC40A1 SLC47A1 SLC5A10 SLIT3 SMAP1 SMARCA4 SMG1 SMPD1 SNORD50A SNORD50B SNX27 SOAT1 SOAT2 SOCS1 SOCS2 SOCS3 SOD1 SOD2 SOX17 SOX7 SP3 SPEN
SPI1 SPP1 SPTA1 SPTB SPTBN1 SRA1 SREBF1 SREBF2 SRSF10 STARD10 STARD3 STARD4 STAT1 STAT5B STEAP3 STEAP4 STK11 STX2 TAB2 TACC3 TBK1 TBX3 TCEA1 TDG TERF2IP
TET2 TFR2 TFRC TGFB1 TGFBR3 TH THBS1 THEM4 THEM5 THRA TICAM1 TIMP3 TK2 TKT TLL1 TLR2 TLR4 TLR5 TMEM14C TMEM67 TMOD3 TMPRSS6 TNF TNFRSF11A TNIP1
TNNT3 TP53 TRAF6 TREX1 TRIB1 TRPM2 TRPV1 TSC1 TSC2 TTC7A TUB TWIST2 TXNIP TXNRD2 UACA UBC UCN3 UNC93B1 UROS UTS2 VHL VPS54 VTI1B WASF1 WHRN
WNT5A WT1 WWOX XBP1 XIRP2 XPA XYLT2 YBX1 ZDHHC13 ZFP36L2 ZFPM1 ZFPM2 ZIC3

Gene list: abnormal hepatobiliary system morphology
any structural anomaly of any of the tissues of the liver or biliary system (Mammalian Phenotype Ontology, MP_0002138)
Link: http://www.informatics.jax.org/searches/Phat.cgi?id=MP:0002138
